digestion
Danio rerio, Gene Ontology annotations

The whole of the physical, chemical, and biochemical processes carried out by multicellular organisms to break down ingested nutrients into components that may be easily absorbed and directed into metabolism.

Identifier: GO:0007586
Parent terms: is a multicellular organismal process
Child terms with annotated genes: digestive system process (15); lipid digestion (2)
Aspect: biological process
Evidence codes: IBA biological aspect of ancestor; IEA electronic annotation

Genes annotated directly (2):
- ccka (cholecystokinin a): involved in, IEA; IBA
- cyp39a1 (cytochrome P450 family 39 subfamily A member 1): involved in, IEA

Further genes annotated to more specific terms (16):
dot1l, galnt3, chrm3a, npc1, flna, vps51, uhrf1, spring1, chd8, tfap2b, chd7, cracd, tp53, mbtps1, mllt10, shank3b
